Organism: Mus musculus
Source: miEAA, NPInter mature

microRNAs (13):
- mmu-miR-6386
- mmu-miR-532-5p
- mmu-miR-130b-3p
- mmu-miR-6341
- mmu-miR-6339
- mmu-miR-301a-3p
- mmu-miR-668-3p
- mmu-miR-6389
- mmu-miR-138-5p
- mmu-miR-301b-3p
- mmu-miR-493-3p
- mmu-miR-721
- mmu-miR-6382

microRNA set: NONMMUG033050
